BIOCARTA_ETS_PATHWAY
Mus musculus, MSigDB 2026.2.Mm, BioCarta pathways

METS affect on Macrophage Differentiation. Terminal differentiation of cells is often accompanied by repression of cellular proliferation, suggesting that there is a mechanism by which these cellular functions are coordinated. Macrophage differentiation is one model system in which this occurs; as macrophages differentiate, they also stop proliferating. Transcriptional regulation plays a key role in cell cycle progression as well as many differentiation processes. Ras stimulates cell cycle progression in part through Ets transcription factors that bind to cell cycle regulatory genes to activate their expression. Ets transcription factors also help to induce early macrophage differentiation. The activation of Ras signaling by M-CSF activates transcription of genes involved in differentiation through the coordinate expression of both Ets factors and AP-1. Other genes involved in cell cycle regulation involved the coordinate action of E2F-1 and Ets transcription factors. Mets is a factor related in sequence to Ets2 that is upregulated during macrophage differentiation. Increased expression of the Mets protein during macrophage differentiation allows the creation of heterodimers with DP103 to act as transcriptional repressors of cell cycle progression genes, recruiting corepressor to promoters they interact with. DP103 is a gene previously identified as an RNA helicase involved in RNA processing that interacts with EBNA factors from Epstein Barr Virus. The transcriptional repression involving Mets with DP103 is selective, and does not involve all Ets regulated genes. While cell cycle genes are repressed by Mets, other gene activated by Ets factors such as those involved in differentiation are not repressed by Mets. The transcriptional repression by Mets also involved members of the Rb family of tumor suppressors, such as p107 and p130. This requirement for additional factors involved in regulating proliferation may allow for another level of control on cell proliferation and coordination with differentiation.

Members (17):
Sin3b, Csf1, E2f4, Csf1r, Hdac5, Ddx20, Fos, Rbl1, Jun, Ncor2, Ets2, Etv3, Hdac2, E2f1, Sin3a, Ets1, Hras
